Organism: Xenopus tropicalis
Source: Gene Ontology annotations
Aspect: molecular function
Further genes annotated only to more specific terms: 527
Evidence codes: IBA biological aspect of ancestor; IEA electronic annotation; ISS sequence or structural similarity

Genes annotated directly (4):
- ntpcr (nucleoside-triphosphatase, cancer-related): enables, IEA
- entpd4 (ectonucleoside triphosphate diphosphohydrolase 4): enables, IEA; IBA
- smpdl3a (sphingomyelin phosphodiesterase acid-like 3A): enables, IEA
- entpd7 (ectonucleoside triphosphate diphosphohydrolase 7): enables, IEA; ISS; IBA

Genes annotated directly: enables, IBA (4):
entpd8, entpd2, entpd3, entpd1

GO term: ribonucleoside triphosphate phosphatase activity
Catalysis of the reaction: a ribonucleoside triphosphate + H2O = a ribonucleoside diphosphate + H+ + phosphate.
Identifier: GO:0017111
Synonyms: NTPase activity
Parent terms: is a pyrophosphatase activity
Child terms with annotated genes: GTPase activity (284); ATP hydrolysis activity (245); CTPase activity (1)
